# KHM1B

Organism: Homo sapiens
Source: Harmonizome dataset CCLE Cell Line Gene CNV Profiles
Set type: cell line
Association: gene-cell line associations by copy number variation of gene across cell lines
Measurement: copy number variation by microarray

cell line derived from haematopoietic_and_lymphoid_tissue (Cancer Cell Line Encyclopedia)

High copy number (1234):
SMIM35 TBC1D32 HSD17B7 CCDC190 DDR2 DAP3 MSTO2P LINC01133 OR10J3 KCNJ10 PIGM TAGLN2 FCRL6 IGSF9 DUSP23 CFAP45 PEX19 IGSF8 OR10J1 ATP1A2 KCNJ9 DCAF8 AIM2 PEA15 CRP
VSIG8 FCER1A OR10J5 APCS NHLH1 SNHG28 SLAMF8 CASQ1 CADM3-AS1 PYHIN1 IFI16 ACKR1 CADM3 SLAMF9 LOC440700 MGST3 TMCO1 ALDH9A1 RXRG LMX1A LRRC52 MIR3658 FAM78B MIR921 UAP1
UHMK1 FCRLA MIR556 FCRLB DUSP12 SPATA46 MIR4654 NOS1AP OLFML2B LOC400794 C1orf226 SH2D1B POU5F1P4 MSTO1 LCE3B RGS4 NUF2 TTC24 NAXE GPATCH4 HAPLN2 IQGAP3 SCARNA4 TSACC PMF1
BGLAP PMF1-BGLAP PAQR6 CCT3 CRABP2 NCAM1 VHLL SMG5 GLMP TMEM79 SNORA80E RIT1 SYT11 RXFP4 SLC25A44 KHDC4 SEMA4A GON4L RAB25 LAMTOR2 MEX3A LOC100505795 SDHC CFAP126 MPZ
LCE1E NES BCAN PPIAL4E SLAMF6 SUMO1P3 VANGL2 NCSTN COPA ARHGEF2 SSR2 MIR555 UBQLN4 NIT1 KLHDC9 B4GALT3 PFDN2 UFC1 ARHGAP30 USF1 NECTIN4 DEDD USP21 SLAMF7 PPOX
TSTD1 LY9 ITLN1 FCER1G ITLN2 TOMM40L MIR5187 APOA2 ADAMTS4 NDUFS2 NR1I3 F11R CD84 SLAMF1 OR10K2 OR10T2 OR10R2 OR10K1 CD1B CD1E MRPL24 METTL25B ISG20L2 HDGF LOC645166
ETV3 CYCSP52 ETV3L FCRL1 CD5L INSRR SH2D2A MIR765 LRRC71 LOC646268 ARHGEF11 NTRK1 PEAR1 CD48 KIRREL1 ASH1L-AS1 FCRL2 FCRL3 FCRL4 FCRL5 PRCC OR6K6 OR6N2 OR6N1 OR6K2
MNDA OR6K3 OR10Z1 OR6Y1 OR10X1 OR6P1 SPTA1 CD1C CD1A CD1D OR4F5 MEF2D MIR9-1HG MIR9-1 RHBG LMNA PBX1 RPL31P11 PCP4L1 ADAM15 DCST1 EFNA4 EFNA3 LOC100505666 SHE
UBE2Q1 CHRNB2 ADAR RUSC1-AS1 RUSC1 PKLR FDPS HCN3 IL6R HSPA6 FCGR3A UCK2 CD244 LCE3C LTAP1 HAX1 ASH1L AQP10 ATP8B2 CFAP141 UBAP2L TPM3 MIR190B NBPF15 PDZK1
CD160 GPHRA FAM138A ATP1A4 PEX11B RBM8A NUDT17 GNRHR2 PIAS3 POLR3C ANKRD35 ITGA10 TXNIP POLR3GL ANKRD34A LIX1L CLK2 ENTREP3 SCAMP3 PMVK CKS1B LENEP MIR4258 PYGO2 PBXIP1
SHC1 FCGR2A FLAD1 ZBTB7B DCST2 TDRD10 KCNN3 SPRR2G SPRR2C LORICRIN LELP1 PRR9 SPRR4 SPRR1A SPRR3 SPRR1B LCE6A SMCP IVL LCE1B LCE1A LCE1C S100A7 S100A7P3 S100A6
S100A7A RPS27 DENND4B SLC39A1 RAB13 JTB CRTC2 CREB3L4 SLC27A3 GATAD2B CHTOP S100A13 S100A14 S100A16 S100A1 ILF2 NPR1 SNAPIN S100A5 NBPF14 LCE4A KPLCE LCE2A LCE2D LCE3A
LCE2B LCE2C SRGAP2B LCE1F KPRP LOC388692 SUGCT GOLGA6L6 LCE5A CRCT1 LCE3E CRNN LCE3D GOLGA8CP HSPA7 FCGR2C SPRR2F PGLYRP3 PGLYRP4 SPRR2D SPRR2A LOC728989 MIR5087 INTS3 NUP210L
S100A4 S100A3 S100A2 FLG FLG2 EFNA1 DPM3 SLC50A1 MCTP2 FCGR3B GJA8 RNF115 MIR92B MUC1 THBS3 MTX1 SPRR2E SPRR2B GJA5 DDAH1 GPHRB S100A8 RGS5 S100A9 KRTCAP2
TRIM46 RPTN TCHHL1 S100A11 TCHH HRNR SYK HYDIN2 MTMR11 SF3B4 PDIA3P1 CHD1L HERC2P3 S100A12 ATF6 ETV1 H2BC20P H3C13 FCGR1A S100A10 C2CD4D THEM5 THEM4 LOC100132111 LINGO4
RORC LOC653513 PFN1P2 TDRKH RIIAD1 OAZ3 MIR554 MRPL9 CGN TUFT1 PRKAB2 ACP6 BCL9 OTUD7B LOC646214 ZNF679 LINC00624 FMO5 FCGR2B ZNF735 CACTIN FZR1 CACTIN-AS1 TBXA2R DOHH
GIPC3 MFSD12 TEKTIP1 HMG20B PIP5K1C SMIM24 TJP3 ZFR2 APBA3 MATK MRPL54 CELF3 RAX2 SNX27 CDC42SE1 C1orf56 MLLT11 TIPE2 SEMA6C LYSMD1 GABPB2 SELENBP1 SETDB1 MIR637 DAPK3
H2BC21 H2AC21 H2AC20 SNORD37 EEF2 NMRK2 ATCAY PSMB4 ZCCHC10 TNFAIP8L2-SCNM1 PLEKHO1 SCNM1 ANP32E PRPF3 CIART C1orf54 CA14 APH1A NDUFV2 ANKRD12 ZBTB7A PIAS4 CHRFAM7A SH2D3A GPR108
TRIP10 GNA15 S1PR4 GNA11 TLE6 THOP1 SGTA ZNF556 ZNF554 ZNF555 SLC39A3 DIRAS1 ZNF57 ZNF77 TLE5 TLE2 RAB12 MTCL1 POGZ CERS2 ANXA9 BNIPL MINDY1 PRUNE1 NFIC
SV2A BOLA1 NCLN GTF2F1 SLC25A41 ACER1 MIR3940 KHSRP ALKBH7 CLPP PSPN VPS72 TMOD4 PSMD4 RFX5 ZNF687 PI4KB PIP5K1A TNFSF9 TUBB4A CD70 TNFSF14 C3 VPS45 MRPS21
CELF5 TINCR SAFB2 SAFB LOC729737 MIR3654 SLC25A23 LCE1D USP14 THOC1 CTSK EFNA2 FAM174C GBA1 ECM1 FALEC PLEKHJ1 SF3A2 MIR1227 AMH MIR4321 OAZ1 JSRP1 PEAK3 SIRT6
CREB3L3 MAP2K2 NRTN MICOS13 LOC100192426 RPL36 HSD11B1L MIR3156-2 NDUFA11 LOC100128568 VMAC CAPS RANBP3 PCSK4 REEP6 ADAMTSL5 PLK5 C19orf25 MBD3 MEX3D APC2 CTSS HORMAD1 HUS1B CRB3
ZNF257 NBEAP1 RFX2 PRR22 DUS3L CIRBP CIRBP-AS1 LONP1 MUM1 LSM7 ACSBG2 GBA1LP GAMT ZNRF4 TARS2 DAZAP1 RPRD2 MCL1 ADAMTSL4 MIR4257 ENSA GOLPH3L DOT1L LINGO3 ANKRD24
FUT3 FUT5 PTPRS UQCR11 FUT6 GADD45B LMNB2 TIMM13 VAV1 POLRMT HCN2 RNF126 FGF22 BSG SPPL2B TMPRSS9 NDUFS7 LOC100288637 MLLT1 RPS15 EBI3 BTBD2 ABHD17A PEX11G LOC100128573
SAXO5 CLEC4G CD209 CLEC4M CLEC4GP1 GZMM CDC34 PRSS57 FSTL3 ZNF737 CSNK1G2-AS1 ADAT3 SCAMP4 C2CD4C ATP5F1D MIDN CATSPERD ZNF728 MISP PALM KLF16 SHC2 TCF3 GPX4 ATP8B3
DENND1C ARHGAP45 POLR2E FLJ22184 LYPLA2P2 EVI5L SBNO2 CSNK1G2 ANKRD30B ZNF358 MCOLN1 FCER2 PCP2 PET100 XAB2 CAMSAP3 CTXN1 LRRC8E TIMM44 SNAPC2 TGFBR3L MAP2K7 C2CD4B CBARP CNN2
MIR3156-3 LOC100288123 MIR1909 REXO1 GRIN3B TMEM259 IZUMO4 AP3D1 TMIGD2 SHD FSD1 YJU2 STK11 WDR18 MIR4747 PTPRM MOB3A MPND STAP2 PNPLA6 DPP9 DPP9-AS1 GPM6A ARHGEF18 PLPP2
RETN STXBP2 TRAPPC5 MCEMP1 SH3GL1 CCL25 ELAVL1 UHRF1 TM2D3 TICAM1 MIR4745 PTBP1 MIR3187 PLPPR3 ONECUT3 GNG7 ABCA7 MIR7-3 MIR7-3HG PIK3CA LOC100288069 ZNF714 FEM1A CERS4 MIR1270
KDM4B MIER2 CFD ELANE PRTN3 AZU1 MKNK2 ZNF626 ZNF430 ZNF85 ARRDC5 PLIN3 SEC22B EXOC2 FBN3 ARID3A MIR4746 UBXN6 FLJ25758 CHAF1A OR4F15 TARS3 ADGRE4P OR4F6 PLCB4
TPGS1 MPV17L2 RAB3A IFI30 PIK3R2 KISS1R PDE4C ZNF826P MADCAM1 CIMAP1D ZNF98 MAST3 GOLGA2P9 ZNF99 HDGFL2 ZNF431 ZNF729 PLIN4 ZNF724 IL12RB1 LOC729966 IQCN MIR3188 JUND ADGRE1
R3HDM4 REXO2 ZNF91 NXPE4 NXPE1 ZNF726 ZNF492 ZNF493 ZNF429 LINC00664 ZNF708 ZNF738 TMEM59L KLHL26 MED16 REX1BD CRLF1 FAM41C ADAMTS10 LOC641367 ZNF100 ZNF676 ZNF43 LINC00115 LSM4
TRIM49 INSR ZNF208 MBD3L2 MBD3L3 MBD3L4 MBD3L5 ZNF557 OR4F13P ZNF675 ZNF681 LRG1 RBM7 SLC5A5 KCNN1 NXPE2 ARRDC2 RPL18A SNORA68 PLIN5 MARCHF2 UBA52 FKBP8 HNRNPM CCDC124
MIR3189 NWD1 TMEM38A ACTL9 MIR4999 ANGPTL4 RAB11B-AS1 RPS28 KANK3 NBPF11 MYO1F ADAM5 LINC01128 LRRC25 SSBP4 ISYNA1 COMP CRTC1 RPSA2 MAP1S FCHO1 SEMA6B HAUS8 FAM47A NBPF10
HAVCR1P1 RAB11B GDF15 KXD1 PRAM1 ZNF414 RNF152 ZNF254 SMIM7 OR2Z1 HYLS1 PUS3 DDX25 PATE4 STT3A EI24 ACRV1 PATE1 PATE2 CHEK1 FEZ1 PATE3 ABT1 CHERP CALR3
C19orf44 PGLS UNC13A NIBAN3 COLGALT1 GTPBP3 ANO8 KSR2 SLC27A1 MAGEL2 ANKK1 JAK3 INSL3 B3GNT3 DRD2 CDON OR7E24 ZNF699 ZNF559 ZNF177 ZNF559-ZNF177 OR7D4 ARNT ZNF266 MBD3L1
ZNF558 F2RL3 SIN3B MYO9B APOA5 ELL HMGN4 OR7D2 BTN3A1 ZNF317 BTN2A2 BTN3A2 HTR3A H2BC4 H2AC6 HFE H2AC4 H1-6 H4C3 H3C2 NNMT H4C2 C11orf71 PGPEP1 MUC16
H3C3 H2BC3 TRIM38 H1-1 SIK3-IT1 NDUFA7 TMPRSS5 CLDN25 TTC12 NCAM1-AS1 NXNL1 TMEM221 MVB12A BST2 PLVAP ZW10 MIR4748 TMED1 MIR199A1 BACE1-AS BACE1 TIMM29 YIPF2 ZNF322 CEP164
H1-2 C19orf38 DDA1 MRPL34 ANKLE1 ABHD8 RNF214 SENCR PCSK7 TAGLN LOC100652768 FLI1 KCNJ1 SIDT2 RPUSD4 TP53AIP1 KCNJ5-AS1 NDN GSEC KCNJ5 SIRAL1 SRPRA FOXRED1 TIRAP DCPS
OR8B4 KLF2 OR4C45 HJV CARM1 ZBTB16 ZNF121 ZNF561 ZNF561-AS1 ZNF562 APOA4 ARHGAP32 H4C1 H3C1 APOC3 APOA1 FAM32A BUD13 ZPR1 SPIDR HCG11 LOC285819 BTN1A1 CIB3 BTN2A1
H3C8 H2BC10 H4C8 BTN2A3P H4C7 H4C6 H3C7 H2BC9 OR4A47 HTR3B H3C6 H1-3 H2BC8 H2AC8 BARX2 ILF3-DT TRIM51G OR7G3 OR7G1 OR1M1 OR7G2 USP28 TMPRSS13 FXYD6 FXYD2
FXYD6-FXYD2 OR8D4 OR6X1 OR4D5 OR6T1 USE1 NR2F6 OCEL1 BABAM1 USHBP1 OR6M1 TMEM225 OR10S1 KIRREL3-AS2 OR8B2 OR8B3 MIR4301 H1-4 DSCAML1 OR8B8 H2BC5 OR8D2 TIPE1 MYDGF OR10G7
OR10G4 OR10G9 OR10G8 GJD2 SAMD1 PRKACA LOC113230 RLN3 CERS1 RGSL1 GDF1 LINC00272 GLUL TEDDM1 ZNF560 UPF1 FBXL12 ZNF846 ZNF812P OR8G5 OR8G1 UBL5 AP1M1 OR8D1 SNX19
PIN1 HSH2D H2AC2P H2BC1 H2AC1 SLC17A4 SLC17A1 H4C4 H2BC6 H4C5 H3C4 H2BC7 H2AC7 SLC17A2 MIR638 QTRT1 SLC44A2 ILF3 ATG4D MIR1238 ZNF426 LOC646813 DNM2 OR10H5 OR10H1
ST3GAL4 MIR3167 KIRREL3-AS3 HOMER3 DDX49 NFRKB TMEM45B BTN3A3 EPS15L1 VWA5A MKRN3 MIR4508 LINC00900 ZNF648 TMEM205 CCDC159 PLPPR2 RAB3D SWSAP1 PALM3 ASF1B IL27RA NDUFB7 RNASEL LOC284648
RGS16 RGS8 COPE MIR639 LPAR2 GMIP ATP13A1 DNAJB1 TECR UCA1 NBPF9 ADAMTS15 FYRD1 PANX3 MIR3942 SLC17A3 LINC00661 RAB8A SLC35E1 CDKN2D APLP2 AP1M2 ST14 KRI1 SMARCA4
CYP4F24P ANP32AP1 CYP4F11 SUGP2 ZNF770 AQR PAFAH1B2 KEAP1 SPC24 CLEC17A ZNF653 ACP5 ZNF627 ELOF1 PRKCSH ODAD3 CNN1 ECSIT ELAVL3 RGL3 SPA17 SIAE SLC25A42 OR10H4 EPOR
ACTC1 NDUFA13 YJEFN3 CILP2 TSSK6 PRDM10-DT CYP4F2 PTGER1 ZNF101 GIPC1 PBX4 ADAMTS8 SPMAP2 ZBTB44 GRAMD1B SIK3 TPM4 CADM1 TMPRSS15 PLET1 PTS OR8B12 ARMC6 DHX9 SCN3B
LINC00905 SCGN RFX1 DCAF15 LDLR CYP4F3 DUSP22 PRDM10 OR10H3 OR8A1 ZNF202 CNTN5 ZNF682 STX6 LINC01699 MR1 IER5 ZNF90 OR7C1 ZNF333 TEX12 IL18 BCO2 SDHD TIMM8B
OLFM2 NPL ADGRL1 LOC100507373 SHFL TSPAN16 RDH8 COL5A3 C3P1 SNORD105 SNORD105B PPAN ANGPTL6 SHCBP1L LINC03147 LINC00663 ZNF763 PIH1D2 DLAT ZNF490 KIRREL3 S1PR5 EIF3G P2RY11 PPAN-P2RY11
IL10RA PODNL1 CYP4F8 ZNF625 ZNF136 ZNF433 CACNA1E ZNF878 ZNF844

Low copy number (272):
KLHL13, HPX, DNAJB8, CHD9, VCX3B, GATA2, DNAJB8-AS1, GRK4, CDC42EP3, LOC90246, SYNJ2, PASK, ZNF280B, ZNF280A, FAM9A, FAM9B, IQSEC1, TANK, TP53, SPNS3, PRAME, LOC648691, STOX1, DYNC2I2, SPTAN1,
LOC100506100, ZDHHC12, PKN3, KRT85, SET, MYO16, INO80E, DOC2A, THAP7, C10orf105, KIAA1210, ZCCHC24, CDKN2C, BCRP2, ADGRD1, FAF1, TENM1, DNAH17, VCX2, NADK, MIR651, MIR3667HG, PAOX, NEK7, POM121L8P,
ACOT11, JAKMIP3, LZTR1, KIF1A, SLC25A1, XG, TFDP1, CIB2, ABCA4, SULT1C4, GCC2, PDE4B, MIR650, CHAT, TNFRSF18, TTLL10, APBA2, BCYRN1, ADD2, ESRRG, TAF1C, MIR4435-2HG, ANOS1, C1QB, BCAR1,
PDE10A, TNS2, PLEKHH1, GGT3P, SDF4, TNFRSF4, EEFSEC, GGTLC2, POM121L1P, OR52N1, OR52N5, ADARB2, SLC8A1, STXBP6, ANXA6, CDH23, SMG1P2, LOC606724, LOC613038, SULT1A3, LOC388242, BOLA2, SLX1B-SULT1A4, BOLA2B, CLTCL1,
SULT1A4, SLX1A, SLX1B, SLX1A-SULT1A3, GLIS1, NCAPG2, CAMK1D, SLC8A1-AS1, LOC150935, MIR149, PP14571, RNPEPL1, SCFD1, MIR4441, SPATA13, APOL3, GPR143, LPP, WDR25, CROCC, TRDMT1, ASIC2, MYO1E, APOBEC3A, OR6B2,
OR6B3, PRR21, DUSP28, CAPN10, GPR35, IQGAP2, PIGN, VCX, COL23A1, CLSTN2, ARHGEF10, ENTPD1-AS1, ATP2C2, MIR4269, MIR2467, ELK2AP, SLC1A7, E2F3, PXMP2, LOC200772, MAB21L4, AGXT, NDUFA10, COPS9, MIR4786,
GPC1, DOCK4, GUCA1C, MGC16025, CYP2E1, ANXA11, LINC00857, DPH6-DT, LINC00473, MRPS34, EME2, NME3, FAM30A, DHX38, SLC45A2, RYR2, MIR4440, LINC00222, KAZN, ADAD2, FAM131C, KIF25, COX7B2, MTERF4, AQP12B,
AQP12A, OTOS, ANKMY1, PRKX, PSG9, MAPK8IP3, MTMR7, CIMAP1B, FRMD1, ABCC4, TSNARE1, SV2C, CTBP2, IGLL5, ZMIZ1, SDC1, FBLN2, PTER, SFTPA1, MCF2L, CLCNKB, STK25, BOK, PDCD1, RTP5,
STS, TMPRSS11F, TNR, LOC100130238, EP400P1, GALNT9, DDX51, NOC4L, SEPTIN2, HDLBP, THAP4, ATG4B, ANO7, NEU4, DIP2A, OR51A4, COL15A1, D2HGDH, GAL3ST2, LRP5L, PPP1R7, MIR4767, SYTL5, BIN1, FMN2,
POLE, DTYMK, ING5, PPP2R2C, MECOM, BBS9, NALF1, SMOC2, FARP2, IQSEC3, NAA15, MFAP2, LY6D, PSG4, PNPLA4, PTCHD1-AS, SNED1, APOBEC3B, SLC7A1, LYNX1, SPRYD3, CD300C, CLCNKA, LOC284344, FAM167A,
UNC5A, PIGZ, NDE1, CPT1B, CHKB-CPT1B, MYH11, NCBP2AS2, CELF4, APOBEC3A_B, NCBP2, CNTNAP2, PKNOX2, SLIT3, MIR5692A1, MATN1-AS1, MOCS2, LOC257396, TBL1X, ARID1B, CCBE1, MATN1, BOK-AS1
